Organism: Homo sapiens
Source: Alliance of Genome Resources disease annotations
Evidence codes: IEP expression pattern

Associated genes (1):
- IL10 (interleukin 10): marker, IEP PMID:26723902

Disease: lip cancer
Identifier: DOID:8564
Synonyms: malignant neoplasm of commissure of lip; malignant neoplasm of external lip, not specified as upper or lower; malignant neoplasm of labial commissure of lip; malignant neoplasm of lip; malignant neoplasm of lip, external; malignant neoplasm of lip, inner aspect
Parent terms: is a oral cavity cancer; is a Lip Neoplasms
